GO term: ferric iron reductase activity
Species: Mus musculus
Database: Gene Ontology annotations
Description: Catalysis of the reaction: 2 Fe2+ + NADP+ + H+ = 2 Fe3+ + NADPH.
Identifier: GO:7770068
Synonyms: Fe3+ reductase activity; ferric reductase activity
Parent terms: is a oxidoreductase activity, acting on metal ions, NAD or NADP as acceptor
Child terms with annotated genes: ferric-chelate reductase activity (3)
Aspect: molecular function
Evidence codes: IEA electronic annotation

Genes annotated directly (3):
- Steap2 (six transmembrane epithelial antigen of prostate 2): enables, IEA
- Steap3 (STEAP family member 3): enables, IEA
- Steap4 (STEAP family member 4): enables, IEA
